Organism: Homo sapiens
Source: Harmonizome dataset HMDB Metabolites of Enzymes
Set type: metabolite
Association: protein-metabolite associations by manual literature curation
Measurement: association by literature curation

Genes (34):
APOA1 APOA4 APOA5 APOB APOC3 APOE CD36 CEL CES1 CETP CPT1A CPT1B CPT2 DGAT1 DGAT2 LIPA LIPC LIPE LIPF LIPG LPL MGLL MOGAT1 MOGAT2 MOGAT3
MTTP P4HB PLB1 PNLIP PNLIPRP1 PNLIPRP2 PNPLA3 PNPLA4 SLC27A1

Gene list: TG(20:2n6/24:1(15Z)/o-18:0)
Link: http://www.hmdb.ca/metabolites/HMDB53458
